Relations of Homo sapiens ENO3 in MSigDB transcription factor motif sets, through Pathway Commons

ENO3 has its expression controlled by ESRRA; HNF4A; JUN; MAX; MEF2A; MYC; MYOD1; MYOG; NF1; NFE2; NHLH1; PITX2; PPARA; REL; RELA; REPIN1; RORA; SP1; TCF3; TFAP4.